MP_ABSENT_FIBULA
Mus musculus, MSigDB 2026.2.Mm, Mammalian Phenotype Ontology

absence of the lateral and shorter of the two bones of the lower leg

Exact source: MP:0005430

Members (8):
- Fmn1 (formin 1)
- Nabp2 (nucleic acid binding protein 2)
- Pcsk5 (proprotein convertase subtilisin/kexin type 5)
- Rspo2 (R-spondin 2)
- Shh (sonic hedgehog signaling molecule)
- Smoc1 (SPARC related modular calcium binding 1)
- Tbx3 (T-box 3)
- Zbtb16 (zinc finger and BTB domain containing 16)
